Gene-disease associations from all sources, text mining included, DisGeNET
Organism: Homo sapiens

Drug-induced immune thrombocytopenia: EMP1, GP9, PRB2
Drug-induced mucositis: MIR150
Drug-induced panniculitis: BRAF
Drug-induced paranoid state: CDK1, COMT, DBH
Drug-induced pneumonitis: IL2, CD274
Drumstick terminal phalanges: RPS6KA3
Drunk driving: ADH1B, HCRTR1, NR3C2
Drusen, Radial, Autosomal Dominant: EFEMP1, CFH, CFI
Dry cough: ACE, CRP, CD14, TTR
Duane Retraction Syndrome, Type 2: CHN1, MAFB, SALL4
Duane Retraction Syndrome, Type 3: SALL4, CHN1, MAFB
Duane's syndrome, type 2: COL25A1
Ductal plate malformation: PKHD1, RPS19, LOH19CR1
Dull pain: NCR1, NCR3
Dumbbell-shaped femur: SLC26A2
Dumbbell-shaped long bone: COL2A1, COL11A1, INPPL1, SLC35D1
Dumbbell-shaped metaphyses: TRPV4
Dumping Syndrome: SST, ANO1
Duodenal Diseases: IL17A, S100A8, CCL5, TLR2, IL17F
Duodenal Neoplasms: CREB1, GRPR, MLH1
Duodenal Villous Adenoma: FAP
Duodenal fistula: BTBD8
Duodenal perforation: MAP3K8, SULT1E1
Duodenal polyposis: APC, BMPR1A, ENG, SMAD4, PLA2G2A
Duodenal ulcer caused by Helicobacter pylori: IL1B
Duodenal ulcer perforation: ERAS
Duodenal-type follicular lymphoma: IRF4, KMT2D
Duodenitis: S100A8, ABCC1, NCF2, TGM2, FOXP3
Duplication 15q11-q13 Syndrome: UBE3A
Duplication of internal organs: TFAP2A, NIPBL
Duplication of renal pelvis: GPC4, GPC3, KCTD1
Duplication of the distal phalanx of hand: DVL1, DVL3, ROR2, WNT5A
Duplication of the proximal phalanx of the hallux: RAB23
Dursun Syndrome: G6PC3
Dwarfism tall vertebrae: CCDC8
Dynein arm defect of respiratory motile cilia: USP11, CCDC103, FAM187A
Dysacusis: TTPA, NIPBL, SRRM4
Dysalbuminemic Hyperthyroxinemia: ALB
Dysarthria and anarthria: SPAST
Dysarthria, Flaccid: NPC1, PDE8B
